Organism: Homo sapiens
Source: miEAA, miRPathDB GO Biological process mature

microRNAs (21):
- hsa-miR-1-3p
- hsa-miR-101-3p
- hsa-miR-124-3p
- hsa-miR-125b-1-3p
- hsa-miR-126-3p
- hsa-miR-133a-5p
- hsa-miR-133b
- hsa-miR-135a-5p
- hsa-miR-138-5p
- hsa-miR-144-5p
- hsa-miR-146a-5p
- hsa-miR-148a-3p
- hsa-miR-200b-3p
- hsa-miR-200c-3p
- hsa-miR-206
- hsa-miR-221-3p
- hsa-miR-224-5p
- hsa-miR-29a-3p
- hsa-miR-31-5p
- hsa-miR-491-5p
- hsa-miR-625-3p

microRNA set: stress fiber assembly
